Organism: Homo sapiens
Source: Enrichr library lncHUB lncRNA Co-Expression
Set type: genes whose expression correlates most with the named gene across public RNA-seq samples
Resource: https://amp.pharm.mssm.edu/lnchub/

Genes (100):
- ADAM20 (ADAM metallopeptidase domain 20)
- AFF4 (ALF transcription elongation factor 4)
- ALMS1 (ALMS1 centrosome and basal body associated protein)
- ANKAR (ankyrin and armadillo repeat containing)
- ANKRD36B (ankyrin repeat domain 36B)
- ANKRD36C (ankyrin repeat domain 36C)
- ANKRD61 (ankyrin repeat domain 61)
- ASIC5 (acid sensing ion channel subunit family member 5)
- BAZ2B (bromodomain adjacent to zinc finger domain 2B)
- BIRC6 (baculoviral IAP repeat containing 6)
- BLTP1 (bridge-like lipid transfer protein family member 1)
- BRAF (B-Raf proto-oncogene, serine/threonine kinase)
- CCSER1 (coiled-coil serine rich protein 1)
- CD200R1L (CD200 receptor 1 like)
- CHD2 (chromodomain helicase DNA binding protein 2)
- CPLANE1 (ciliogenesis and planar polarity effector complex subunit 1)
- DMXL1 (Dmx like 1)
- ELK4 (ETS transcription factor ELK4)
- ERCC6L2 (ERCC excision repair 6 like 2)
- FAM47A (family with sequence similarity 47 member A)
- FSCB (fibrous sheath CABYR binding protein)
- FSIP2 (fibrous sheath interacting protein 2)
- GDAP2 (ganglioside induced differentiation associated protein 2)
- GJA9 (gap junction protein alpha 9)
- GPR52 (G protein-coupled receptor 52)
- INTU (inturned planar cell polarity protein)
- IQCM (IQ motif containing M)
- KMT2C (lysine methyltransferase 2C)
- LIMD1 (LIM domain containing 1)
- LPP (LIM domain containing preferred translocation partner in lipoma)
- MBD5 (methyl-CpG binding domain protein 5)
- MGA (MAX dimerization protein MGA)
- NFAT5 (nuclear factor of activated T cells 5)
- NHLRC2 (NHL repeat containing 2)
- OR11H1 (olfactory receptor family 11 subfamily H member 1)
- OR11H12 (olfactory receptor family 11 subfamily H member 12)
- OR1L4 (olfactory receptor family 1 subfamily L member 4)
- OR1L6 (olfactory receptor family 1 subfamily L member 6)
- OR2A2 (olfactory receptor family 2 subfamily A member 2)
- OR2L8 (olfactory receptor family 2 subfamily L member 8)
- OR51A2 (olfactory receptor family 51 subfamily A member 2)
- OR51A4 (olfactory receptor family 51 subfamily A member 4)
- OR51A7 (olfactory receptor family 51 subfamily A member 7)
- OR51B6 (olfactory receptor family 51 subfamily B member 6)
- OR51C1 (olfactory receptor family 51 subfamily C member 1)
- OR51F1 (olfactory receptor family 51 subfamily F member 1)
- OR51F2 (olfactory receptor family 51 subfamily F member 2)
- OR51G1 (olfactory receptor family 51 subfamily G member 1)
- OR51I2 (olfactory receptor family 51 subfamily I member 2)
- OR51L1 (olfactory receptor family 51 subfamily L member 1)
- OR51M1 (olfactory receptor family 51 subfamily M member 1)
- OR51S1 (olfactory receptor family 51 subfamily S member 1)
- OR51T1 (olfactory receptor family 51 subfamily T member 1)
- OR52B6 (olfactory receptor family 52 subfamily B member 6)
- OR52H1 (olfactory receptor family 52 subfamily H member 1)
- OR52R1 (olfactory receptor family 52 subfamily R member 1)
- OR5P2 (olfactory receptor family 5 subfamily P member 2)
- OR5P3 (olfactory receptor family 5 subfamily P member 3)
- PBOV1 (prostate and breast cancer overexpressed 1)
- PHC3 (polyhomeotic homolog 3)
- POTEG (POTE ankyrin domain family member G)
- POTEH (POTE ankyrin domain family member H)
- POTEM (POTE ankyrin domain family member M)
- POU5F2 (POU domain class 5, transcription factor 2)
- PRSS48 (serine protease 48)
- RGPD5 (RANBP2 like and GRIP domain containing 5)
- RGPD6 (RANBP2 like and GRIP domain containing 6)
- RGPD8 (RANBP2 like and GRIP domain containing 8)
- SHPRH (SNF2 histone linker PHD RING helicase)
- SLC60A2 (solute carrier family 60 member 2)
- SMAD5 (SMAD family member 5)
- SPAM1 (sperm adhesion molecule 1)
- SPATA31G1 (SPATA31 subfamily G member 1)
- SYNE1 (spectrin repeat containing nuclear envelope protein 1)
- TAMM41 (TAM41 mitochondrial translocator assembly and maintenance homolog)
- TAS2R13 (taste 2 receptor member 13)
- TAS2R19 (taste 2 receptor member 19)
- TAS2R3 (taste 2 receptor member 3)
- TAS2R30 (taste 2 receptor member 30)
- TAS2R31 (taste 2 receptor member 31)
- TAS2R39 (taste 2 receptor member 39)
- TAS2R4 (taste 2 receptor member 4)
- TAS2R50 (taste 2 receptor member 50)
- TEX47 (testis expressed 47)
- TNRC6B (trinucleotide repeat containing adaptor 6B)
- UBN2 (ubinuclein 2)
- UTRN (utrophin)
- VPS13B (vacuolar protein sorting 13 homolog B)
- WDFY3 (WD repeat and FYVE domain containing 3)
- WDR74 (WD repeat domain 74)
- ZBTB20 (zinc finger and BTB domain containing 20)
- ZC3H6 (zinc finger CCCH-type containing 6)
- ZFHX3 (zinc finger homeobox 3)
- ZNF407 (zinc finger protein 407)
- ZNF460 (zinc finger protein 460)
- ZNF462 (zinc finger protein 462)
- ZNF483 (zinc finger protein 483)
- ZNF66 (zinc finger protein 66)
- ZNF717 (zinc finger protein 717)
- ZNF91 (zinc finger protein 91)

Gene list: MAPK10-AS1
